Organism: Mus musculus
Source: RegNetwork

Targets (7):
- Bcl11a (BCL11 transcription factor A)
- Col2a1 (collagen, type II, alpha 1)
- Dazap2 (DAZ associated protein 2)
- Irf9 (interferon regulatory factor 9)
- Myod1 (myogenic differentiation 1)
- Scx (scleraxis scleraxis bHLH transcription factor)
- Tox3 (TOX high mobility group box family member 3)

Regulator: Sox6 (SRY (sex determining region Y)-box 6)
